Organism: Homo sapiens
Source: Harmonizome dataset NURSA Protein Complexes
Set type: protein complex
Association: protein-protein complex associations by identification of protein in complex recovered using IP-MS
Measurement: protein complex by immuno-precipitation followed by mass spectrometry

Genes (204):
DDX46, YWHAB, SFN, PTBP1, RCN1, AHNAK, MAGED2, MKI67, PARP1, RAD50, MOB1A, ENO1, ALDOA, LDHA, ELAVL1, SKP1, DDX5, DDX39A, DYNC1H1, NDRG1, RIF1, CNOT1, KPNA1, TPI1, TPR,
HCFC1, MAST3, HSPA5, DDX3Y, PCBP2, EIF3H, NACA, HSP90AA1, TRIP13, COPZ1, RPL7, SNRNP200, LMNA, RPL18, RANGAP1, B3GLCT, MAD1L1, DHX9, HSPA1B, RAVER1, DNM2, HLTF, YWHAZ, EIF3CL, CCT8,
GATAD2B, PUF60, KPNB1, RPLP0, EEF1D, ACTC1, SEPTIN9, HNRNPU, NOLC1, RBM14, CCT4, ANXA1, SPTAN1, HNRNPK, TARDBP, DDX17, RFC2, EFHD2, TOX3, GTF2H2B, NUP153, RRM2, U2AF1, ACTA1, YWHAE,
HDLBP, MYL12A, CSE1L, TRIM25, API5, MATR3, C4B, CCT5, PDIA6, FASN, HSPA6, HSP90B1, NUCLEOLIN, CCAR2, PKM, UBA1, EIF2S1, GTF2H3, PDS5A, GCN1, SMARCA5, CCT3, IPO8, DDX52, PRKCSH,
EPRS1, HYOU1, CLIC1, HSP90AB1, FLYWCH2, GTF2H1, TPM4, HSPB1, HNRNPM, VIM, DDB1, NIBAN2, RFC3, PACSIN3, ACTL6A, PRKDC, HRNR, EEF1A2, GATAD2A, FTH1, SND1, PCBP1, EIF4A1, EIF3F, EEF1A1,
IQGAP1, QARS, NPM1, RUVBL1, YKT6, NKX1-1, LARS1, MYH9, YBX1, RAN, NUDC, PEBP1, HNRNPA1, PRDX1, TUBA1B, PGK1, DSP, NUMA1, PRDX6, STAT3, CKAP5, FLNA, LMO7, TCOF1, SET,
HSPA8, RPL11, EIF4A3, PA2G4, CTTN, RPRD2, AMBRA1, DIAPH1, AFF4, TTN, EIF4A2, PHGDH, ASS1, PGAM1, TOP2A, TUBB4B, GAPDH, CCT2, ARHGEF1, ANXA2, CLASP1, TRIM28, PRDX2, GTF2H4, USO1,
TKT, DCD, LDHB, GTF3C5, SERBP1, RACGAP1, U2AF2, ACTB, PPP1R12A, DNAJA1, DYNC1LI2, TUBA3E, PCNA, FEN1, RPS27A, U2SURP, PDCD6IP, XPO1, DDIT4, CSTA, SOD1, PATL1, EIF6, KIF23, SMC3,
DHX15, TUBB, SF3B1, GTF2I

Gene set: BL1796 (BCL11A)
